# L-cysteine catabolic process

Organism: Danio rerio
Source: Gene Ontology annotations
Aspect: biological process
Evidence codes: IBA biological aspect of ancestor

The chemical reactions and pathways resulting in the breakdown of L-cysteine.

Genes annotated directly (1):
- cdo1 (cysteine dioxygenase, type I): involved in, IBA

Identifier: GO:0019448
Synonyms: L-cysteine breakdown; L-cysteine catabolism; L-cysteine degradation
Parent terms: is a sulfur amino acid catabolic process; is a amino acid catabolic process; is a proteinogenic amino acid catabolic process
